# ADP catabolic process

Organism: Macaca mulatta
Source: Gene Ontology annotations
Aspect: biological process
Evidence codes: IEA electronic annotation

The chemical reactions and pathways resulting in the breakdown of ADP, adenosine 5'-diphosphate.

Genes annotated directly (2):
- AMPD3 (adenosine monophosphate deaminase 3): involved in, IEA
- NT5E (5'-nucleotidase ecto): involved in, IEA

Further genes annotated to more specific terms (37):
ALDOC, PFKFB2, HK1, GPI, PFKM, PFKL, BPGM, ENO3, ALDOB, LOC694593, ALDOA, PGK2, PFKP, ENO2, UCP2, PKM, GAPDHS, LOC714548, LOC710798, PGAM2, GCK, PKLR, HK3, PARP6, ENO1,
ADPGK, ENO4, PGAM1, TPI1, LOC696959, HKDC1, A0A1D5R147, PGK1, pgi, GAPDH, HK2, LOC704249

Identifier: GO:0046032
Synonyms: ADP breakdown; ADP catabolism; ADP degradation
Parent terms: is a purine ribonucleotide catabolic process; is a purine ribonucleoside diphosphate catabolic process; is a ADP metabolic process
Child terms with annotated genes: glycolytic process (37)
